microRNA set: mRNA localization resulting in post-transcriptional regulation of gene expression (GO:0010609)
Species: Homo sapiens
Database: miEAA, GO Annotations indirect mature

microRNAs (142):
- hsa-miR-106a-5p
- hsa-miR-106b-5p
- hsa-miR-1237-5p
- hsa-miR-125a-5p
- hsa-miR-125b-5p
- hsa-miR-128-3p
- hsa-miR-1294
- hsa-miR-1298-3p
- hsa-miR-1307-3p
- hsa-miR-149-5p
- hsa-miR-1539
- hsa-miR-17-5p
- hsa-miR-185-5p
- hsa-miR-186-5p
- hsa-miR-1908-5p
- hsa-miR-1913
- hsa-miR-193a-3p
- hsa-miR-193b-3p
- hsa-miR-20a-5p
- hsa-miR-20b-5p
- hsa-miR-216a-3p
- hsa-miR-219a-1-3p
- hsa-miR-23a-5p
- hsa-miR-23b-5p
- hsa-miR-302a-3p
- hsa-miR-302b-3p
- hsa-miR-302c-3p
- hsa-miR-302d-3p
- hsa-miR-302e
- hsa-miR-3126-5p
- hsa-miR-3148
- hsa-miR-3179
- hsa-miR-3180
- hsa-miR-3180-3p
- hsa-miR-3193
- hsa-miR-3196
- hsa-miR-3202
- hsa-miR-324-3p
- hsa-miR-328-5p
- hsa-miR-337-5p
- hsa-miR-339-3p
- hsa-miR-342-5p
- hsa-miR-345-3p
- hsa-miR-3679-3p
- hsa-miR-3681-3p
- hsa-miR-372-3p
- hsa-miR-373-3p
- hsa-miR-377-5p
- hsa-miR-3937
- hsa-miR-3975
- hsa-miR-4258
- hsa-miR-4271
- hsa-miR-4285
- hsa-miR-4306
- hsa-miR-4319
- hsa-miR-4324
- hsa-miR-4428
- hsa-miR-4447
- hsa-miR-4472
- hsa-miR-4485-5p
- hsa-miR-4488
- hsa-miR-4510
- hsa-miR-4533
- hsa-miR-4632-3p
- hsa-miR-4644
- hsa-miR-4651
- hsa-miR-4661-3p
- hsa-miR-4663
- hsa-miR-4664-5p
- hsa-miR-4667-5p
- hsa-miR-4697-5p
- hsa-miR-4700-5p
- hsa-miR-4725-3p
- hsa-miR-4732-3p
- hsa-miR-4747-5p
- hsa-miR-5196-5p
- hsa-miR-519d-3p
- hsa-miR-520a-3p
- hsa-miR-520b-3p
- hsa-miR-520c-3p
- hsa-miR-520d-3p
- hsa-miR-520e-3p
- hsa-miR-520f-3p
- hsa-miR-520g-3p
- hsa-miR-520h
- hsa-miR-526b-3p
- hsa-miR-542-5p
- hsa-miR-548aa
- hsa-miR-548ap-3p
- hsa-miR-548as-3p
- hsa-miR-548at-3p
- hsa-miR-548ay-3p
- hsa-miR-548t-3p
- hsa-miR-5694
- hsa-miR-608
- hsa-miR-6086
- hsa-miR-609
- hsa-miR-6127
- hsa-miR-6129
- hsa-miR-6130
- hsa-miR-6133
- hsa-miR-637
- hsa-miR-642b-5p
- hsa-miR-651-3p
- hsa-miR-6511b-5p
- hsa-miR-655-5p
- hsa-miR-663a
- hsa-miR-670-5p
- hsa-miR-6737-5p
- hsa-miR-6747-5p
- hsa-miR-6752-3p
- hsa-miR-6756-5p
- hsa-miR-6757-3p
- hsa-miR-6766-5p
- hsa-miR-6777-5p
- hsa-miR-6780b-5p
- hsa-miR-6783-5p
- hsa-miR-6787-5p
- hsa-miR-6795-5p
- hsa-miR-6801-3p
- hsa-miR-6803-5p
- hsa-miR-6805-5p
- hsa-miR-6810-3p
- hsa-miR-6811-5p
- hsa-miR-6812-5p
- hsa-miR-6816-5p
- hsa-miR-6819-5p
- hsa-miR-6834-5p
- hsa-miR-6840-3p
- hsa-miR-6875-5p
- hsa-miR-6885-5p
- hsa-miR-6887-5p
- hsa-miR-6889-5p
- hsa-miR-7-5p
- hsa-miR-7106-3p
- hsa-miR-7108-3p
- hsa-miR-7109-5p
- hsa-miR-711
- hsa-miR-7155-5p
- hsa-miR-744-5p
- hsa-miR-8089
- hsa-miR-93-5p
